spindle organization
Candidozyma auris, Gene Ontology annotations

A process that is carried out at the cellular level which results in the assembly, arrangement of constituent parts, or disassembly of the spindle, the array of microtubules and associated molecules that forms between opposite poles of a eukaryotic cell during DNA segregation and serves to move the duplicated chromosomes apart.

Identifier: GO:0007051
Synonyms: spindle organisation
Parent terms: is a microtubule cytoskeleton organization; is a cell cycle process
Child terms with annotated genes: meiotic spindle organization (3); mitotic spindle organization (9); microtubule anchoring at spindle pole body (2); spindle assembly (8); spindle elongation (5)
Aspect: biological process
Evidence codes: IEA electronic annotation

Genes annotated directly (1):
- B9J08_002403: acts upstream of or within, IEA

Further genes annotated to more specific terms (9):
B9J08_001297 B9J08_002064 B9J08_002223 B9J08_002876 B9J08_003034 B9J08_003220 B9J08_004499 B9J08_004970 B9J08_005130
